rRNA transcription
Arabidopsis thaliana, Gene Ontology annotations

The synthesis of ribosomal RNA (rRNA), any RNA that forms part of the ribosomal structure, from a DNA template.

Identifier: GO:0009303
Parent terms: is a DNA-templated transcription; is a rRNA metabolic process
Child terms with annotated genes: nucleolar large rRNA transcription by RNA polymerase I (2); 5S class rRNA transcription by RNA polymerase III (5); plastid rRNA transcription (5)
Aspect: biological process
Evidence codes: IMP mutant phenotype

Genes annotated directly (2):
- NOF1 (U3 small nucleolar RNA-associated protein): acts upstream of or within, IMP PMID:20877469
- TOR (target of rapamycin): acts upstream of or within, IMP PMID:21266656

Further genes annotated to more specific terms (12):
AT1G17450 AT1G19485 AT1G59470 AT3G49410 AT5G24450 BSM CFM3B KEA1 KEA2 MEE12 NRPA1 RFC3
